# Protein-protein interactions at synapses

Organism: Homo sapiens
Source: miEAA, miRPathDB Reactome mature

microRNAs (3):
- hsa-miR-6770-5p
- hsa-miR-1268a
- hsa-miR-1268b
